hsa-miR-3673
Homo sapiens, Harmonizome dataset TargetScan Predicted Conserved microRNA Targets

Link: http://www.targetscan.org/cgi-bin/targetscan/vert_70/targetscan.cgi?mirg=hsa-miR-3673
Set type: microRNA
Association: target gene-microRNA associations predicted using conserved miRNA seed sequences
Measurement: association by computational motif search

Genes (664):
RBM27 GPD2 CAGE1 SRXN1 CORO1B NRP1 ANP32E VMP1 CD2AP RIT2 HELZ2 TOMM70 AFAP1L1 SLC44A1 STC2 ACTB EID1 KLF4 SCAF11 MAL2 HS3ST3B1 TPM3 FNDC3A C10orf55 MXD1
TMEM135 IGF1 AMPH GPR6 EDN1 TOX3 PDCD4 FNDC3B MOG SPIN4 PPP2R5A TRIM55 RAPGEF2 OSBPL7 TSHR ADAM10 DKK1 FERRY3 NDRG3 TGIF1 ARF3 TENM3 STK39 HNRNPA1 CALM2
ZNF217 NEDD4L MYLK MAGI2 FILIP1L TMEM178A PIEZO2 OSTF1 NMT2 SERP1 SEC61A1 ID4 ZNF474 NXT2 MTMR12 CEP44 STUM HOXB4 HMBOX1 MIPOL1 RAP1B UST GNPDA2 TPK1 ANXA2
SLC44A2 HACD3 PIRT NUCLEOLIN SFRP1 GPR137C COL19A1 TRIO API5 AOAH RTN3 ETS1 SFPQ ABCC6 OXCT1 ARCN1 ATXN1L STARD7 SAT1 SMARCC1 MMD SNED1 SCAI IP6K2 EIF1AX
EPB41L1 CFAP97 XPO6 C2orf69 ZNF280C CLTC EFNB2 WASL SPHK2 MSANTD2 AP1S3 SETBP1 ARFGEF2 PRDM10 ZKSCAN2 MON2 STMN2 GAK GJA1 MCTP1 HMGXB4 LEF1 NETO1 H3-3B H3-5
SLC71A1 THRB ANXA4 TNKS2 TWF1 ZMYND11 MAB21L1 KAT6A DACH1 NBEA TGIF2 GXYLT1 LDAH GNPTAB MAF RSBN1 HP1BP3 TRIM2 ABCA1 BOLL GNB1 CEP57L1 MARCKS PWWP3B HNRNPU
MYO15A CAVIN2 CT62 CCSAP PDE7A SEPTIN2 SRSF9 UBE4A BAG4 CORIN PLPPR4 SLC6A13 RAB5A CHST11 HAND2 SYBU ARK2C EEIG1 ELF1 TRPC7 SLC39A9 SMIM14 ZNF326 FRS2 SGIP1
AZIN1 DLG2 CTTNBP2NL MPZ KMT2E KLHL5 PPP4R3B IPMK MYO6 FUBP1 CAAP1 DDX18 SPRED1 HOXC13 TRANK1 UBE2R2 DIPK1A EP400 SAFB2 TBX3 MXD4 DLC1 MTSS1 TMSB4XP8 VAMP4
TMSB4X CHAMP1 MAP4K3 DLG1 MATR3 NSF ARF4 ACAP2 NEXMIF TACR1 GPR3 EIF2AK1 PTMA TLK2 UBE2H ADPGK BTAF1 SLC24A4 WDR48 E2F5 ARHGEF3 SMAD4 IL6ST SPTBN1 EPB41L4B
TAL1 BCO1 NANP LETM1 CORO1C PALS1 ACER2 NRP2 NCOA1 ZNF281 PFKFB3 GLCCI1 YES1 KCTD10 HNF4G RTL9 SLC38A2 SLC25A30 PIK3C2A TTC3 PPM1G NT5C2 KDELR2 SLC30A9 STAG2
SCD STAT6 PRRC1 HS6ST2 PCDH17 UNC119B KCNA5 TMEM259 GLCE GCLC SDCBP PDIK1L PIK3C2B PTBP1 KLB POGK NME2 NME1-NME2 YWHAZ SNCG RMDN2 TNPO2 RNF44 RAP1A HACE1
NOL4L POU2F3 CLCN3 SS18 TPM4 XPNPEP3 PTPRG PIM1 ARHGAP21 TEX2 PHKG2 PBX1 ZFP36L1 ALDH18A1 JOSD1 MICAL3 SOX6 LRRFIP1 LGI2 KIF2A ARG2 GPR158 CLMN HMGCR SMARCB1
ADAMTS5 KAT6B GRK3 GPR85 HLTF NECAB1 ATP6V1B2 GLIS2 RETREG2 WIPF2 ZBTB9 NKAPD1 CDK14 KCNIP3 RUNDC3B TMCC1 MGAT4A DCC PFN2 RFFL MAP4K2 PCTP NIBAN1 TSPAN4 ANKRD13A
BSN TMC7 MEX3C GTF2E1 KCNJ2 CPED1 CREB5 MIER1 SNAP25 RERE IGFBP5 MRPL52 CACNA2D4 SUZ12 GNE FNBP1L PKD2 SYT1 SLC16A3 WDR1 PGD NFATC3 NHSL3 BCL7A SEC63
SNRNP200 CALM1 STXBP4 CLASP2 ZMAT3 ZBTB4 ZFHX4 PTPN1 SPTLC3 FOXJ3 SPATS2L ZFP36L2 WDR35 CCDC149 GTF2B PPP4R3A SFXN1 NISCH SACK1A OLFML2A MMD2 TRA2B HHLA2 PARVA EIF4H
CAP1 CTNND2 HSPE1 CASKIN2 SF3B3 IFT20 CDC42SE1 RAE1 SMG7 SLC38A4 DOLPP1 CASP7 USP14 ACOT13 ZFHX3 SEMA6D LRRC57 HOXA7 REEP1 FAM20B PTPN14 STAT3 LARP4 SEC62 MAP1A
BCL11A TMT1A COG3 FAABTP CCND2 G3BP2 IPO8 PLAG1 HSDL1 ELOF1 SLC38A3 ARL3 BAIAP2 OTUD1 PREX1 MTX1 FGF9 HSD17B8 LSMEM2 CPLX2 ZNF827 BTBD7 PGAM1 PDRG1 TIMP3
SLC6A15 TRNT1 MIMS2 PPP4R4 GIT1 ASXL2 FOXP1 LASP1 MRPL17 TSPYL4 DLG4 ATG13 SULF1 RNF157 SORBS1 PLXNA4 TAB3 TGFB1I1 SOX9 LAPTM4B KDM5C JARID2 SAP30L CCND1 SMIM3
NAALADL2 CACNB4 UBE2QL1 RNF138 SELENOT MICOS10 FAM120C KCNQ5 GOLPH3 MTPN ASH1L SNTB2 EML4 DGKZ SP2 SYNRG RICTOR TENT5C ERO1B ISL2 CBL BACH2 NRCAM SYNCRIP LRCH1
BRIP1 TENT4A DDX3X RIMOC1 ZNF236 MNT UBN1 ANKS1B ZBTB8A GNPNAT1 BRWD3 FBXO33 RBMS1 ADAM12 PRDM16 CXXC1 REPS2 BICD2 HNRNPA3 PIP4P1 DDX3Y SLC39A10 HIGD1A ITSN2 CREBL2
LIFR CBX7 PTPRS SHROOM3 SMG1 RNF141 SLC8A1 PFKFB4 PIK3IP1 EPB41L2 DLG3 PAPOLG C2orf68 MPP7 PALM2AKAP2 PHIP NFAT5 SPEG NDEL1 ARHGAP23 ANKRD23 NOTCH3 SLC2A13 WNK3 SLC7A14
HDAC4 MYOCD TRPS1 GPCPD1 TSHZ2 CYBRD1 ZXDB PHACTR2 SLC31A1 TBC1D5 AMOT PATJ MAPK1 GSK3B SYT14 FOSB SH3GL1 PAX7 TFE3 OTUD5 ZNF148 TICRR MTURN WASF2 PEAK1
FBXW7 GLYR1 ZNF24 ZNF654 RNF40 RRAGD CLIP3 FGD4 FBXL20 PARM1 RBFOX1 MAN1C1 HIP1 ITGA10 GNAI3 AMOTL2 TCF20 SCN8A MAPKBP1 CASK BDNF HOGA1 TMEM106B MOB3C SLC25A25
TECPR2 ATP2B4 ITGA2 CAPRIN1 PAFAH1B1 PTPRD STAMBP DNAJC6 CDH6 RBM12 ZFP91 GOSR1 TNPO1 SKI ZEB2 ANKRD13C TRAF6 CDK6 COL5A2 NR2F2 GRM5 CRIM1 SEMA5A ETNK1 GPR83
SLC8A2 GAREM1 FRAS1 RASSF3 CELF2 OSBPL8 SLC1A2 DCLK1 POU2F1 DNAL1 GRPEL2 PHLPP2 EFNA5 WSCD1 DNAJC11 RAB8A NUDT21 A1CF USF3 PTAR1 RORA CLCN5 SSX2IP LRATD1 ABHD2
KLF13 C3orf70 SLC25A1 RALGAPB CFAP263 BTBD9 ZC3H7B FUT9 WIPI2 SLC7A2 SRSF1 GNA12 MRAS LGALS8 TRAF3 RETSAT GATAD2A SYT2 JRK PRKCE FAF2 ANTXR1 SBNO1 RIMS4 EEIG2
DCP2 VPS53 ZNF831 NAV1 NDST1 SLC6A6 EEF2K RAB6B ZNF652 TAOK1 SH3TC2 HIPK2 CALN1 PGR
